# ZNF407 (zinc finger protein 407)

Organism: Homo sapiens
Source: ChEA3 tissue library, urinary
Content: genes co-expressed with the factor in samples of this tissue

Co-expressed genes (300):
KMT2C, WDR7, BIRC6, MYCBP2, RP11-274B21.1, RALGAPA1, HERC1, USP34, MON2, HELZ, ALMS1, UBR1, RELCH, ZNF460, NIP7P3, KMT2A, ARID2, UBR2, TNRC6B, REV3L, VPS13D, RAB11FIP1P1, PARP8, ASH1L, SETX,
RP11-176H8.1, NF1, VPS13B, TET2, DOP1A, SMG1P3, MGA, UBR4, AKAP11, USP15, ATG2B, AP004289.2, KDM5A, FRYL, BLTP1, ZNF236, ATAD2B, RP11-177N22.2, DST, ERCC6L2, BPTF, CHD9, PCNX1, CEP192, SMCHD1,
ZZEF1, DENND4A, CEP350, DMXL1, ZNF292, DICER1, GJA1P1, ERCC6, HECTD1, RAD51B, RP11-484D2.3, AC003989.4, CPLANE1, MLLT10, VPS13C, RP1-37M3.8, COX5BP3, MACF1, OMG, SMG1P1, ZNF106, PHF3, ZNF81, MBD5, MRTFB,
RP11-393I2.2, WDFY3, SMG1, RAPGEF6, DDX18P1, ZBED6, APC, TOGARAM1, MLH3, TNPO1P1, ATXN1, RALGAPA1P1, SPG11, LPP, RICTOR, MED13L, RC3H1, ZFYVE26, NCOA2, ARID1B, PCF11, INSYN2A, BAZ2B, STXBP5, SETD2,
UTRN, TRIP11, TIGD1, MKLN1, RP11-162G10.1, PCM1, NIN, MKRN5P, NIPBL, ZNF800, RP5-1163L11.2, DMTF1, NANOGP4, PRH2, GIT2, NANOGP5, BRD10, USP45, FBXO38, PCDHGB9P, USF3, CLASP2, PIKFYVE, VCPIP1, HNRNPRP1,
DMXL2, FBXL4, RP11-329J18.4, BRD7P4, TULP4, MYO9A, BRWD3, RP11-160A9.3, RFX7, HEATR5B, RP11-491H9.4, RP11-705C15.2, MCM9, CHD2, PIK3C3, TEP1, SLF2, PHF20L1, EP300, ZBTB37, LNPEP, SMG1P4, SCAF11, AKAP13, VPS8,
MED13, DOCK5, TCP11L2, TAS2R64P, CHD6, INTS6, LINS1, LRBA, DOCK1, CLOCK, UBR5, INVS, RABGAP1L, GDAP2, CRYBG3, ATF7IP, GPR22, PEAK1, CAP2P1, TYRO3P, TPP2, SNX13, KDM4C, RP11-526K21.2, AC083875.2,
PHACTR2, JMJD1C, VPS13A, AFF4, NHLRC2, RP11-123N4.4, ZBTB40, INO80D, RPS29P22, ZDHHC21, ATM, RP11-351O1.4, POU5F1P5, TAS2R30, RESF1, ZNF75D, CDK13, OR52B5P, AP004290.1, LATS1, ZFC3H1, RP11-712B9.6, SLC2A3P4, BRAF, ZCCHC2,
RPS3P2, AKAP9, ZMYM2, RP11-454F8.2, FNIP1, TBCK, AP004289.1, ARHGAP21, SPTBN1, PHB1P2, SOS1, ZNF782, SHPRH, TMOD2, NPAT, RLIMP1, CNTRL, THADA, RP11-737O24.3, RNF169, TAS2R15P, ZNF780A, PDE4D, NFAT5, USP24,
KRIT1, COG5, PLXNC1, PIAS1, ZNF484, RP11-220I1.4, HIVEP1, QRSL1P3, BICRAL, RP11-673D15.7, FER, PHIP, POU5F2, ZNF780B, RP11-82O19.2, EVI5, CTD-2381F24.1, EPG5, CCSER2, GRK3, ZNF451, GPATCH2L, REV1, SCAPER, RP11-188C12.2,
LRRC37A4P, RUFY2, NOTCH2NLA, RP11-74D7.1, NBEAL1, RNF111, RP11-420A21.1, ZNF652, ATR, LRRN3, ERBIN, DDHD1, TRIP12, SYNRG, RGPD8, ABCA10, BTAF1, RREB1, PPP1R12B, BMPR2, KMT2E, ALG13, RP11-271K11.5, CTD-2566J3.2, RP11-809N8.6,
BNIP3P42, BCAS3, COG3, TAF1, ERC1, AP000769.1, LYST, DDX18P5, ITSN2, DDX3P1, ANKHD1, LCOR, TUT7, RP11-631M21.7, CDK12, EIF4BP5, ZNF417, POFUT3, PFN1P2, RIC1, PBRM1, KANSL1, IQGAP1, ARHGAP26, AQR
